Organism: Homo sapiens
Source: miEAA, TAM Function precursor

microRNAs (5):
- hsa-mir-155
- hsa-mir-15a
- hsa-mir-15b
- hsa-mir-23a
- hsa-mir-583

microRNA set: Natural Killer Cell Activation
